positive regulation of lamellipodium morphogenesis
Homo sapiens, Harmonizome dataset GO Biological Process Annotations 2023

Any process that activates or increases the frequency, rate or extent of lamellipodium morphogenesis. (Gene Ontology, GO_2000394)

Link: http://amigo.geneontology.org/amigo/term/GO_2000394
Set type: biological process
Association: gene-biological process associations from curated gene annotations
Measurement: association by literature curation

Genes (7):
ARHGEF7, CORO1B, CORO1C, ENPP2, RREB1, SRC, VIL1
